Organism: Rattus norvegicus
Source: Rat Genome Database disease ontology annotations
Evidence codes: ISO sequence orthology

Genes annotated directly (1):
- Atp2a2 (ATPase sarcoplasmic/endoplasmic reticulum Ca2+ transporting 2): ISO from ClinVar PMID:10441324

Disease: Darier Disease, Acral Hemorrhagic Type
Identifier: DOID:9001956
Parent terms: is a keratosis follicularis
